Organism: Homo sapiens
Source: Harmonizome dataset ENCODE Transcription Factor Binding Site Profiles (part 1 of 3)
Set type: transcription factor binding site profile
Association: gene-transcription factor binding site profile associations by binding of transcription factor near transcription start site of gene in cell line
Measurement: transcription factor DNA-binding by ChIP-seq

Genes (7894):
TBC1D8B, MIR4513, PPFIA3, POU2F1, ASPH, C17orf75, SNORD10, ATP5MG, NUDT5, ARSK, MIR4479, ZNF444, BAG4, LRRK1, NDUFB11, TERC, SSR4, DPY19L2, HOXC4, GTF3C3, SARNP, APMAP, RPL36, SNORD110, CDK6,
RAVER1, TRMT61A, CSRNP2, DDX56, BOD1L1, MBTD1, LINC01816, HINT3, EXOC3, ACCS, CNOT2, KPNB1, BCL2L2-PABPN1, TM9SF3, CRBN, DPCD, CDCA2, RPS27, CDC50A, PLA2G4A, MFSD11, NBEAL1, DNM1L, NELFA, FOXL2NB,
WDR76, MED17, M6PR, H3C10, VPS37B, ATG4B, TIMM21, RPGR, HSD11B1L, SUPT4H1, WDCP, SHBG, PGS1, PELI1, MIR152, MIR4530, PSMD5, CAPN1, MIDEAS, PSMB7, PCDH12, LDAH, LCMT1, MBNL1, LOC100288181,
OTUB1, UGGT1, MRPL45, INTS3, UBE4A, CEBPG, TMX2, LYRM1, RSU1, RPL7, FEM1B, SCAP, STRADA, PANK3, GYS1, SNORD105, C19orf33, TMEM164, MTF1, LOC100128164, ZBTB24, FZR1, B4GALT1, UCP2, RWDD2B,
RTBDN, RABL2B, IRF5, ZBTB6, POLR2M, ATG16L1, ZNF227, MISP, ENO3, EPM2AIP1, MIR3134, MIR3960, EIF4A1, GEMIN5, B4GALT7, CTR9, C12orf57, PRDX5, ZNF101, MAF1, GPATCH4, LOC440600, BORCS7, TSPAN4, LRRC27,
CGRRF1, ZNF211, FDX2, TSGA10, COX7A2L, DDX46, TPR, CDK19, ZNF213, NQO1, CTTNBP2NL, HSPA5, SNAPIN, HDAC2, XPC, YAE1, FBXO7, TAX1BP1, DECR1, TBCCD1, LTO1, TMEM214, INTS5, TBC1D19, GFM2,
VPS53, SFT2D2, EIF3L, FARP2, BLOC1S5, MARCKS, CSTF1, ANKMY2, DDX39B, DCAF4, KRIT1, SCN1B, GLTP, RFC4, MICU2, CENPB, RFESD, DPH3, RAB26, DHX35, NEK11, FBXL20, RPL11, MEX3B, VAMP3,
AFG2A, DZIP3, TMEM205, ANKRD10, ZNF574, STAT6, MIR3191, SNORD18A, EMSY, ARL6IP6, MIR4665, SNHG9, FGF14-IT1, LCN2, FBF1, ERLIN1, PPIL3, ZFYVE16, ISY1, MIR1538, NSUN5, NCOA5, PRPF4, CHLSN, EIF4EBP2,
TIMM29, MEX3C, MLLT6, TXNL4B, PIAS1, DUSP28, UTP6, TAF13, USP3, EIF1B, SNORA13, H2BC10, MVK, RDH14, PMF1-BGLAP, TLR6, USF3, ATP2B4, H2AJ, CUTA, EPG5, PTPA, SMAP2, ZNF496, MSANTD2,
RAB35, ESR2, ZNF573, CLN5, CDT1, JADE2, CHCHD3, LOC642236, MYC, ANKRD1, HIBADH, SNRPA, NEURL4, UBE2C, NOP58, CTDP1, COX16, GDI2, POMT1, AJUBA, MCM6, MIR3199-2, SEC61G, CFAP95, UBR1,
MTERF3, PGAP4, DNAJC27, ZNF331, ENY2, ANKRD33, CAPN15, EDEM1, PCED1A, PSCA, ZNFX1, PSMC6, TSR3, ARID4A, ZNF670, LAMC1, RNF123, TSNARE1, MZT1, TIGD5, NABP2, PIGW, USP37, C5orf22, RBM28,
ZNF18, GID8, CEBPA, UBA52, ACOX1, PUS10, TRIM23, PHF21A, ZNF335, BAP1, COG4, ELAPOR1, SURF1, MRFAP1, MPV17, DLG4, RPS27A, RICTOR, PNPO, PHF11, OGFOD2, MRPS27, MIR126, KMT5B, ORMDL3,
SYPL1, ENO4, TUFM, CRCP, EIF2S3, MED8, ZNF268, CASP3, WDR54, CTTN, MAD2L1, INPP5E, NAA60, MARCHF8, PDPK1, ACAD9, AKAP8L, SMUG1, CRY1, PIK3R2, TIGAR, SETX, PSMD11, NACC1, IL10RB,
ATP5MF, EXOC4, GATAD2A, ANKAR, AFMID, PILRA, ZNF181, DGUOK, KNTC1, RNF151, PSMA3-AS1, EIF4A2, RNF121, GAPVD1, OPTN, FCF1, MTPAP, MST1P2, ATG16L2, PMS2P3, ZSCAN22, ERMARD, ZNF224, RAB3GAP1, PSMB10,
MGRN1, RALA, NXT1, GTF2H1, SNX13, RMC1, ZNF526, STK10, ADAM17, TFB1M, BMPR2, GGCX, IK, STUB1, BBS5, CNOT8, NOC3L, PGAP2, MRPS24, CHD2, SERPINE1, SPG21, EME2, PGBD4, YAF2,
JMJD7, RAC3, GPR137, TCEAL1, SLIRP-OT1, TAF12, MRPS28, KRR1, NPM1, C1orf52, MIR4258, BKGD, EMC4, SECISBP2L, MSH3, LOC100134868, TAF1D, UBE2J2, ZSWIM1, HEXIM1, FAM3C, PLA2G6, RBM4B, DPP8, EXOC7,
GTPBP3, DNAJB12, MAU2, MRPL18, NDUFS5, DYNC2I2, TEFM, C1GALT1C1, COX18, SLC25A10, RAF1, MED7, RAD50, CDK16, ZDHHC16, RNASEH2A, KIAA2013, CDK11B, BLOC1S1-RDH5, NOP56, PLXNB2, MOSPD3, NOM1, C1orf50, TLCD3A,
ARB2A, KPNA4, ASF1A, SLC25A11, MFN2, ZNF197, TECPR1, PPP1R3C, MED13, SLBP, C4orf46, ZNF546, VIM, ZNF767P, MAP2K1, CAPN10, ZNF223, RFC1, CENPN, KLHL11, TTC33, DYNLT4, MNT, PPA1, SLC25A38,
RSAD1, ZNF235, FBXO48, FLCN, SFI1, SCRN2, FKBP1A, COX10, ST20-MTHFS, CUEDC2, DLGAP5, ARMC1, BRF2, DNAJC11, SLC35A2, LACC1, EIF4G2, ZNF319, LYSMD1, NUDT1, DENND6A, CARS2, POC1B, C11ORF48, NOLC1,
CYP2R1, ZNF266, RNF141, IMMT, ZSCAN32, RPLP0, RBKS, TREX1, FRMD6-AS1, LOC100130093, ESRP2, CDC5L, COG7, PFN3, EEF1B2, TMEM69, PPP1R3E, RGP1, AP5S1, CREBZF, MT1F, COPB1, CEP15, VTI1B, GON4L,
HERC5, HSD3B7, ALOXE3, PRPSAP1, KHSRP, PLBD2, AAMP, KIF20B, RIN1, ARHGEF18, MDN1, ZNF419, KIF15, THAP10, IER3, KMT2D, KAT6A, TMEM238, LAMB2, MMGT1, PPM1L, SACM1L, NECAP1, IPO9, SIRT4,
ERMP1, DIABLO, PTRH2, KYAT3, MTHFS, IRS1, AGK, ELL2, EEA1, BABAM2, ZBTB49, KIF24, MYOF, CDC42SE1, PSMB1, NPC2, TTC7A, ARFIP1, ZNF787, MTMR4, RSRC2, TMEM120B, WDR24, BTBD1, ANKS1A,
UBE2N, FAU, LINC00574, AP4M1, DAGLA, ACYP1, TMEM18, TXN2, RTEL1, TALDO1, C22orf23, ILRUN, RAB40C, C1orf122, SUOX, PRC1, GPRASP3, INPP5K, NEK2, SKIC8, DNAAF19, RIOK2, RPLP1, ATF7, STT3A,
JUND, NR2C1, NCAPG, LLGL1, HECTD1, ARHGEF16, WTAP, MIR4523, SREBF1, MAP4, GPX1, HNRNPUL2, CEP41, DDX21, TRMT10A, CDC6, PIK3R1, TMEM44, HMGXB3, C8orf44, LITAF, EEF1G, DPH7, ZNF282, ZNF84,
AHCTF1, C18ORF21, CLIC3, TESK2, RBM15B, CALM1, CTNS, TEN1, DDX20, MORF4L1, PRR11, LMNTD2, PGK1, MTERF4, ANKFY1, HARS2, EFTUD2, SAMD4B, BZW1, INO80B, COQ6, HSCB, TRAPPC2L, MZF1, ZFC3H1,
PPP4R3B, RPL6, IP6K2, ANKRD39, GPR107, TARS1, DMWD, ZNF225, TXNDC12, ZBED5, THBS3, TXLNGY, FBXO27, ZNF322, HCN3, TBC1D14, BCAS2, TMEM115, LDHA, GEMIN8P4, RBM23, UNC13D, NIPAL2, MRPS34, CASP2,
CORO2B, BIRC2, COMMD9, SNORD80, RLIM, VPS13B, CTDSP2, C10orf88, PHKA2, VMA12, GARS1, WBP4, IDE, CAPNS1, LINC02875, RHBDF1, EMC7, BTD, MIR24-2, HSPA8, GLDC, ASXL2, TOMM40L, AAMDC, ZBTB7A,
PCNP, BLTP2, TPP2, DDX42, C8orf33, ZW10, DUSP6, POM121, RIDA, RNF135, SNX11, WFDC3, LRRC8A, CCNB1, FBXL8, IFT25, ACBD4, ZCCHC14, CIC, ZNF142, ERAP1, TOMM40, OST4, LEMD3, OPA1,
ZSWIM7, MAML3, RAD21, STYXL1, ZNF497, DDB1, TTC4, GMEB2, ZNF140, INTS14, TOMM6, ZNF174, RPL23AP7, SRP19, SCRN3, AKTIP, C10orf95, MAZ, UTS2B, LRPPRC, MAPKAP1, TERF2, WDR17, RESF1, DLEU2,
GOT1, PABPC1, CCS, SDHD, RNF115, NUDT8, ZNF646, IGFBP4, SET, MRPS2, MIR632, DPAGT1, PREPL, AMOTL2, CCDC159, HERPUD1, ZNF841, RPL19, SLC46A3, SLX9, ZNF221, ZNF285, MCL1, DUSP12, HAGHL,
TXLNA, MINDY4, LETM2, USP8, PARPBP, UBXN8, IFRD2, PHF20L1, H1-4, RPL18, PRELID1, SH2D4B, PIDD1, BCL7B, MRPS10, RND1, RNH1, LOC100131564, PTBP1, RANBP10, MRPS26, NDUFV1, DCXR, C6orf120, ZNF195,
FBXO38, SLC38A12, SOST, BTRC, MRPL55, ITFG2, TSLIG2, DHODH, ANKRD17, NAA50, MORC3, KRAS, MRPL50, RANBP6, ALDH4A1, MIR3184, ACACA, ZNF674, L3MBTL2, CHTOP, HOTAIRM1, AANAT, TIMM9, NUP62, ZNF317,
SNORA16A, PSMD4, MINDY2, SEPTIN7P2, FOXL2, SLC67A1-AS, AKR1B10, ABTB3, TM2D3, RPS3, RAD54L, PTK6, NANP, DNAI4, STT3B, RPL10A, LRRIQ3, ZNF688, MIR4505, LOC284080, HIBCH, HNRNPD, TSPAN19, PIN4, PSMD7,
IRAG1-AS1, GPR39, CCNI, HOXC6, ANKRD30BL, SLC39A13, BCL2L1, ZSWIM3, ADGRL1, RPL37, CPEB3, ACTR1A, MIR3654, MARVELD1, CYB5R4, SPOUT1, SNORD61, KLF9, CHCHD4, MTRF1, PLSCR1, FBXO4, ADIPOR2, EIF2S2, TCOF1,
LOC100506469, ADAMTS10, UBXN6, POR, PPAN, PHLDA2, PSME4, LATS1, LGALS8-AS1, LOC646626, LOC100507501, ATR, ZFX, HM13, TNFRSF10B, KRTCAP2, UBE3B, ILF3, THOC2, SSRP1, SETMAR, PACRG, RPL27, RASSF4, SNAP25,
MIR484, FTSJ1, SHQ1, RBM6, SRR, MCAT, SLC4A1AP, FBXO5, PTPN4, PTER, SCLY, PPP1R14B, ZBTB35, ALDH3A2, TMX1, MRPL41, PCYT1A, POLR2F, BMS1, VPS37C, EPB41L4A-AS1, PARP4, TMEM258, HDGFL2, GNPDA2,
GDPD3, RRP7A, HOXC11, CFAP69, NIT1, MRPL46, PCNA, LINC03042, ZNF565, ORC3, LYRM2, ELP2, RNF111, CDK2AP2, SMG9, DDX3X, RPF1, MARCHF7, ERH, NDC80, TAB1, SNHG4, SPEN-AS1, SACK1G, SAMD15,
SLC71A2, SELENOW, HAT1, ARHGEF17, UTP11, TESC, KCTD20, VPS16, PIK3CA, OCEL1, ZBTB2, NDUFA13, RPS17, SLC75A1, UBE2O, USP42, BLZF1, ZKSCAN1, RHPN2, SNORD65, WDR70, COPZ1, FBXW9, C2orf42, NUS1,
ALG10B, CCDC107, ABRACL, RRP8, ZNF263, RPS24, RBM7, TRMT44, LAS1L, B9D1, AVPI1, PRCC, UBR4, UBAC2-AS1, TTC32, LETMD1, TMEM216, ISOC2, KLHL9, CSRP1, ANXA2R, MUL1, CBX8, DUSP14, FLVCR1,
POFUT3, GMFB, ZDHHC21, TRAPPC8, SERGEF, PIF1, MIR3678, RCC1L, STAMBP, RCC1, TPGS1, BRCA2, CYP46A1, PCBP1-AS1, SART1, TMEM106B, MEIS3, ABCA11P, LINC00324, ARMC9, SYT3, OSBPL11, UBE2Q1, DCTN3, RHOT2,
SCO1, BNIP2, HDHD3, ZHX1, ZNF252P, PRR13, RTCA, UPP1, DUSP5, SNORA25, OAS1, XPO1, DLK2, CAMTA2, TMPO, ABHD12, UBFD1, PET100, RIPOR3, STPG1, ERCC6L2, DKC1, CRKL, ALYREF, STX8,
TSEN2, CTSC, ATG9A, MRPL51, LRRC24, NOL10, SYNGR4, ZKSCAN8, NKTR, ANAPC7, INVS, CISD1, MNS1, GTF3C4, EFHC1, PPIL6, MRC2, ELMOD3, MYL6, UQCR11, TRNT1, CEP152, IFIT5, AKAP1, ALDH7A1,
LOC100289230, ALG10, NDUFA9, ANKLE2, MRRF, DKFZP434J0226, FIS1, ARL5B, LINC00239, CDKN2D, HSD17B12, HSPBP1, NDUFA10, H2BC21, AHI1, ZNF605, TRMT1L, LMBRD2, TES, CTDNEP1, PEX14, AKR1A1, RO60, PEX16, C18orf32,
STK16, ARMCX5, STEAP3, LOC100294362, RPS4X, TMEM245, ASCC3, ZBTB1, KATNB1, C11orf24, ZNF791, MRPL4, CEP44, SNORD95, EME1, GMPPB, NRDC, C1orf220, NDUFA7, USP32, AEN, KIZ, ZSCAN29, TRIM8, CD151,
HIRIP3, NXT2, ZNF254, MRPL27, MXI1, SGO1, RRP9, PLXDC1, EIF2AK1, MRM2, CASKIN2, GLYCTK, ZZEF1, TMEM198, DRAM1, ARL16, LSM4, HELQ, NDUFB5, SNRPB2, THAP2, ZNF789, LSM1, CHD3, LIG3,
FBXL17, CRB3, BPNT1, TRPM7, CPLANE2, ASF1B, PRKRA, DTD1, TBC1D2, RBAK-RBAKDN, SPC25, SGSM3, SPATA32, BLVRB, POP5, TSLIG3B, VTN, SNORD34, HAX1, KIAA1586, FANCD2, APEX1, ZNF430, ZFAT, KIN,
SNRPC, PRR12, AP3D1, ACAD11, SSH2, TCIRG1, TOMM5, EIF4EBP3, RRN3, OTUD5, NIFK, POM121L2, DHX37, AFTPH, CIPC, IFT46, MAPK9, PSME2, LOC100270746, NARS1, LOC728743, PAFAH1B2, SLMAP, STEEP1, KIF3C,
GBF1, H2BC13, CHMP1B, SLMO2-ATP5E, CFAP276, MED22, VPS37A, PHB2, STXBP2, DHX57, KAT7, CASP10, MRPL22, MRPS30, ALMS1, NDUFC1, PCGF2, SERP1, COPS6, AIMP1, MRPL34, DCUN1D5, GUSBP1, KLLN, KRI1,
HOXC5, BRCC3, PLEC, TBP, ZNF775, IGFBP6, ZNF620, ZCCHC9, RNF32, FAM229B, SNX5, EGLN2, SBDS, DPM2, FDXACB1, EXD2, GCN1, ALDH9A1, EXOC1, DBF4B, STX2, COPS5, FNBP4, GOLPH3, PSMD12,
EIF1AY, CLPP, VRK2, NCOA3, DKKL1, NAXD, KLHL28, UBOX5, RDH11, TBC1D9B, CIB2, C11orf68, MRPL28, ETNK1, MAD1L1, TMEM208, APH1B, CLPB, PHTF1, DVL2, SNAR-E, ZRANB3, PC, MRPL32, RNU11,
AASDH, MET, TMEM51, CEP89, YTHDF2, CASC3, AGO1, MED1, NDUFB6, TUBE1, GRK6, ZSCAN16, ARHGEF39, SNX7, ERAL1, VCF2, MANBAL, CDKAL1, MCM4, PIGT, TFPT, FAM8A1, PHF14, ERI1, NOSIP,
RPL17, ADRA1D, MLEC, CLINT1, PEX1, PROS1, SBNO2, MRPL53, SEPTIN7, ISG20, DR1, RPSA, UMPS, TAOK2, KAT6B, LOC100129361, GRB7, RPS23, FCSK, KLF7, FARSB, TAOK1, PHC3, DDX31, PPP1R9B,
WDR73, OTUD3, UBE2E1, SNX33, CHAF1A, RAB18, CATSPERG, METTL16, TAPBPL, H3C13, KAT2A, AHSA2P, GCH1, VWA8, TMEM209, ZBTB17, ZNF343, MAP2K3, OVCA2, FRK, ZNF581, RRM1, SNX1, ZNF75A, RPL3,
LOC150776, UBE2T, PIK3C3, NOP14, LOC100287944, AP4E1, SRD5A1, UBE2H, NDUFA8, SNORA44, MSLNL, NXN, ZNF724, GFPT1, NCOR1, SNHG6, COMMD2, AK9, RPAIN, SSBP2, MASTL, LIPA, TFRC, LBX2, RBM12B,
DDIAS, MCM5, SUPT16H, LRRC46, WDR7, GNL3, METTL14, ARMCX5-GPRASP2, MRPL39, PAK4, CCR1, FTH1, VEZT, TP53, RAB21, C8orf76, DMXL1, PAM16, DNASE1L1, LZIC, NUBP2, FITM2, PKIB, IGBP1, FAHD1,
PMF1, PIGU, SNORD55, SNORD36A, LRRC1, FOXK2, RABAC1, MRPL24, TRAPPC13, NAB2, MIR658, ANAPC1, MRPL54, TMEM17, TRAF2, ALKBH4, HOXA5, ICE2, XRN2, ACOX3, FXR2, NCAPD2, GNL2, CCNB2, FBXL13,
TTPAL, LINC01465, FUBP3, LPXN, AIFM2, CMTM3, WDR53, MCM3, ISL2, KBTBD4, C1orf56, LRSAM1, TXNL1, BBS12, RARS1, AURKAIP1, PLRG1, ITPRID2, FBXO31, DCUN1D3, HMGCR, PTCD2, NDUFC2-KCTD14, COASY, KMT5A,
LTN1, NMT1, AKAP8, XPO7, HIPK3, ZBTB20, BACE1, EML6, STK35, ANKRD27, SMURF2, PDIK1L, WWP2, PLGRKT, SNORD30, GALNT7, ATMIN, RSBN1, PTPN9, YIPF4, TULP2, HEXD, FAM24B-CUZD1, ATG101, SEC61A1,
RRP36, ZFP36L2, PDAP1, ABCC3, APRT, ZNF436-AS1, SNORD58A, ARMC10, SNORD58B, SLC38A2, HBP1, TMEM91, IWS1, PBLD, UPF3B, SRP54, TMEM87A, CLK1, TOR1AIP1, OSER1, TMA7, PIGN, MIR4669, SCAMP4, FUNDC1,
SLC60A2, LOC100286922, GAPDHS, XPNPEP3, EXD1, WIPF1, STK24, ASB8, KDM5B, ERP44, SACK1H, TTC9C, MSANTD4, MNAT1, CPSF6, GTF3C2, TMEM184C, MAD2L1BP, IER2, PAN3-AS1, P3H4, TOE1, ZNF107, EZH2, RPS28,
KTI12, CDC37, UACA, RAP2A, KRT18, POLR1A, PNPT1, EIF5A2, PLXNA2, SNORA64, KLHDC2, SAYSD1, AAR2, NCBP1, PRKCH, ETV6, TLE4, TBK1, VPS33A, TJP1, RMDN1, EIF4E, MIR933, CCDC22, LARS2,
PDCL, ALOX12P2, NOA1, USP48, CSNK1G1, KDM4C, NOL7, NIPA2, ZFP41, RNF10, AHNAK, SLC3A2, SRSF9, SULT2B1, CLCN6, PSMC4, LOC389705, NR1D1, TMEM95, HDAC4, SETD4, ZNF778, MON1B, SLF1, MIR3913-1,
SLC35B3, RGS9BP, SNORD4B, PPM1D, FBXO8, DEMA1, LAMP1, ZNF189, WDR20, SKP2, OXA1L, CCDC86, ZCCHC10, SPRY4, ARHGEF3, SMC1A, ST7L, CWF19L1, FRRS1, CPPED1, ATP5MK, SIGMAR1, MKLN1, BORA, LIAS,
PPIG, TBX2, ZMAT3, PSENEN, TMEM121, ATE1, DCAF6, HAP1, PTPN23, MED24, DCTPP1, MTFR2, CENPW, CCDC7, DEPDC5, ZFP64, CAMTA1, CCDC80, H2AC4, CCDC9, ASB6, ZC3H3, USP11, PDE8A, MOB1A,
MIR4638, VPS9D1, AP2S1, PEX13, LSM14A, PPP1CA, PARS2, NOTCH2NLA, IMPACT, MFSD6, FBXL12, PDK2, PTOV1, OS9, TRAF3IP2, RBM42, NTAN1, HPS6, HSPB6, STRN, DNAH7, RRP15, IDH1, GFER, DHRS7B,
TTC41P, UBA1, AXDND1, GABPB1-IT1, EPB41L5, INTS13, NES, PAXBP1-AS1, C19orf47, NOP16, ST13, GATD1, MINDY1, PLA2G4C, SNU13, DCDC1, ZBED11, LOC100128398, METTL4, KCTD16, ZNF655, MOCS3, GAR1, GORASP1, TPRG1L,
NEIL1, RNF20, SNORA57, DLX4, POLR1F, RNF6, SMG8, VOPP1, PUM1, MLLT11, SWSAP1, SEM1, LENG1, DDX47, ILF2, CCNH, ZNF8, TIMM13, DDX51, MAPKAPK5, HAUS1, TKFC, NCOA4, RAB27A, HSPA1L,
PCLO, ELF3, TYK2, PLEKHM1P1, SHF, DTWD1, DNAAF2, ZNF34, ZNF155, SPEN, CDIPT, SLC38A6, PDCD2, MEST, SPRY1, BLOC1S6, PDCD5, CCDC85B, GOLM2, DDX60L, ERC1, RELL2, STX10, ABCC10, MRPS33,
DDRGK1, CDC42EP2, UBQLN1, NLK, YJU2, SLC36A1, DSTYK, NR2F1, RNF19A, GXYLT1, PAF1, TBC1D31, PSMG3, IFT43, NOP9, ORC1, SETD1B, FAM120C, WDR89, SIAH2, NDUFA6, GOT2, ZSWIM6, OXSR1, ARL2,
CC2D1A, ZNF530, VAMP4, SUGT1, RBAK, IFI35, MIR3656, ZNF484, TBC1D23, HDAC5, GABRA5, SRP14, MED30, P4HA1, NMB, TSSC4, SYS1, HIKESHI, MIR3188, RSF1, GINS1, TMF1, ATP5F1B, AP2B1, MRPL10,
SRBD1, SF1, TRAPPC10, LTAP1, BSG, RBM19, EOGT, VPS72, TSC22D2, CCT2, CREBL2, TRIM46, CLEC11A, CENPP, ANAPC15, TPRN, COQ4, ZNF641, COA1, LRP6, SERINC5, SNORA50C, BORCS6, NUP98, RNF25,
ZSCAN30, NAA35, MIR3687-1, SSBP4, MRPL19, CCNG1, VPS18, B3GAT3, FPGT, CALCB, AVL9, POLD1, RBM14, COG5, SH3BGRL, RNF11, C7orf25, FASTKD3, KDELR1, MED29, DPY30, STAU1, IL12B, IRF9, TRADD,
COL7A1, SAP30L, AFF1, ZFYVE19, COQ3, NECTIN2, SNORD32A, TTI2, LOC100130987, MRPS16, FLJ30679, BTF3L4, VASP, FIRRM, CCND3, COX5A, LIPT1, FAM131A, S100A4, ATP5F1C, DHPS, ZNF572, ADIRF, RIN2, SLC25A42,
PFDN4, TBC1D7, FOXJ3, SEPSECS, LRWD1, AFG2B, PEX26, XPOT, ATP5ME, SLC38A1, TMEM67, MVP, KANSL3, ZNF554, JMJD4, SNORD46, RAD18, IL4I1, SNAP29, MROH8, SNORD12B, ANKRD40, CEP95, RAB5B, HDAC10,
VPS25, CLNS1A, EEF1A1, MYLIP, MIR324, LOC730101, SOX4, EFCAB14, ELP1, TRAPPC11, ZDHHC17, CBFA2T2, GCSH, SDF2L1, PPP1R27, MUS81, ATP6V0E1, CRK, SLC25A45, MIR4757, CBLL1, CYB5D2, ERF, DERA, ZNF569,
ZNF585B, HSPD1, HIGD2A, RPS11, SNORD35B, MGST3, PTGES2, GTPBP4, HDDC3, PER2, NIP7, DHFR, MIR3649, B9D2, VTA1, PCYOX1, MRTO4, ZFPL1, FANCL, MCFD2, GEMIN8, APPL2, AIMP2, SDHB, BABAM1,
TRIB1, CAGE1, IRGQ, THSD1P1, MCPH1, PLEKHA7, LOC100507373, ATP5F1E, RHPN1, PLEKHB2, SLC35F2, VPS29, HERC1, SLC17A5, C20orf96, NAIF1, SGPL1, HSPA2, THEM4, TYW5, TARS2, CCDC6, SLC25A3, NUDT13, BIRC5,
NR1H2, LTBR, KBTBD8, VTRNA1-3, EDARADD, TBCB, CCDC78, MAN1C1, SLC2A4, ZNF449, ANKRD13A, GGPS1, INO80, HMGN4, MCM7, PTCD1, MIR4522, MIR636, FKBP10, PDE6D, TOMM70, HAUS4, ZNF219, CCP110, C11orf58,
AKR1B1, FOXD1, GPS1, NPC1, PRMT2, TOP3A, SNORD47, CFAP57, PPID, B4GALT4, TUBA1B, STXBP4, SMARCE1, ARAF, PIGV, LOC100130451, MAP3K9, SNORD36C, TAGLN2, MIS12, FASTKD2, THOC1, MRPS35, MPHOSPH8, ELAC2,
MSTO1, HES3, ABCC2, PYM1, MLH1, SLFNL1, BAG1, TUBG2, NKAPD1, NUP43, BRAP, SMPD4, TMX2-CTNND1, CENPL, RXFP4, TTC31, CAPN2, BLOC1S2, NUBP1, MARK2, TIPRL, MUC1, ANKRD52, FBXO32, TARBP2,
SPEF1, NUDT15, INTS4, NKAPP1, RAD9A, SBF2, ZDHHC4, CGGBP1, MIEF2, LINC00652, TMEM129, LTV1, SMIM14, THAP4, MRNIP, DNAJC22, HSPA14, RAB5A, AARSD1, NT5C, PDIA5, DDX59, BAZ1B, UIMC1, TRMT11,
LINC00467, NSA2, DUSP19, PPP2R1A, GLG1, ALG6, PIP5KL1, MIR3652, BCKDHA, C19orf73, SNORA84, DDX39A, GBA1, EDC4, POT1, GTF2E2, TYW2, IQGAP1, TPRA1, SNORD35A, MAGI2, HMGN5, ZNF551, ZNF543, POLR2L,
SCRIB, SNRPE, UBQLN4, LAPTM4A, HSPH1, SCAF8, STAT2, COX15, TBL1X, DEDD2, C1RL, DIAPH3, HOMER1, UBE2D1, RPL4, MTHFR, DNAJC24, FANCI, USP22, EEF2, SPATS2, AKT2, UTP14A, UBTD1, CIDECP1,
FYCO1, MICU1, WDR6, GGT7, YME1L1, PDCD6, MYG1, UFD1, THAP9, ADAR, SLC35A1, POGZ, NRSN2, PABPC1L, FAM161B, GNAI3, SUPT5H, NAA40, MAPK8IP3, RIOX1, VAC14, EARS2, TRAPPC2B, TMSB4X, ACIN1,
TBC1D24, COX17, MIR4470, CTSF, SGO2, DDX5, MRPS11, SFPQ, SIRAL1, RAD51AP1, WSB2, HMG20A, ASXL1, CMSS1, KLHDC4, CCDC146, AKT1S1, NHERF1, BTBD10, ALDH16A1, VPS26C, ZNF814, AMDHD1, FOXD2, DEAF1,
PSMD13, THUMPD3, RBL1, TASOR2, SNORD49A, ZNF669, U2AF1L4, FADS2, PNKP, APOO, NECAP2, UBE2F, DNAAF9, COX19, ABRAXAS1, PRORP, TENT2, FBXL6, ARHGEF12, ZNF862, KIAA1958, H2AC13, ATP5F1D, CALCOCO1, ALDH1A1,
SLC25A6, ZFP14, CEP63, U2SURP, BTBD19, LETM1, MORN1, IER5, SLC25A5, FAM120B, SLC9B1, NTHL1, FUCA2, JMJD8, NUDT19, TIMM10B, TSC1, COX11, MELTF, CASP7, SUGP2, NPTN, PABPN1, EIF2S1, SLC25A14,
ERCC3, PRPF3, UBXN1, PRR7, SLC7A6OS, FAM110A, BLCAP, UFSP1, SNHG15, DYNLL1, FBXW2, EHBP1L1, RABGGTB, TIMMDC1, BACC1, BUB3, JOSD2, RPL21, UBIAD1, RNGTT, CEP76, ULK3, COX8A, RFK, ZBTB26,
THAP1, SNTB2, MIR663A, EXTL2, PGM2, KIAA0753, C15orf61, POMT2, CTDSPL2, AFF4, ATPAF2, INAFM1, TMEM143, GTF2F2, CAVIN1, LNP1, MIRLET7I, H2AC15, SAMD8, EBNA1BP2, AP4S1, RNF13, TSACC, RPL9, WASHC5,
NOL9, ZNF747, MIR4785, TUBA1C, DRC3, OTUD6B, UBE2G2, TFB2M, NBAS, EML3, RPL36AL, PIMREG, PLK4, RFWD3, TMEM183A, SAFB2, MIR3175, ATG2B, MORF4L2, RAD23A, VMA21, FBXO36, CCNE1, STX12, SNORA9,
MARS2, LRRC45, RPS8, IVNS1ABP, LARP7, CPSF2, USO1, ATAD1, IRF2, TMT1B, ARHGAP5, TNFRSF6B, CWF19L2, RFC3, TIAL1, PFDN2, TOGARAM1, IBA57, OSGEP, ZCCHC2, WBP1, FBXO34, MCCC2, RMI2, TFCP2,
TUBB3, MAP2K6, TMEM147, TMBIM6, TMEM161B, CAST, LOC100289361, EXTL3, COMTD1, DCLRE1A, HNRNPDL, USB1, HSF1, FAF2, KRT7, CDC37L1, DCAF11, TRIM3, PROSER1, CISD3, PCDH9, LRRC47, KGD4, NME7, NFXL1,
PRICKLE2, CDC14A, DNAJC10, SDHC, PITPNM1, CANT1, SNORD77, MIR1292, CDC16, TIMM22, AP3B1, NUDCD3, LTA4H, TAF10, MAPT, HARS1, PSMC2, ASB3, LMAN2, VTI1A, FOXA3, PTRHD1, JAGN1, TMEM260, RAD54B,
SMARCAD1, PRH1-PRR4, ABCD3, BRIX1, FSIP1, LLPH, MIR4710, C1RL-AS1, CFAP53, DDX27, MPLKIP, RPL37A, CAND1, ST3GAL3, RMP64, ZNF271P, BRCA1, LINC00235, IKZF5, HINT2, LIG4, SACK1D, AP1G1, ARAP1, SCARNA13,
CEP162, GUCD1, RPL10, ENDOG, YIPF5, PEX7, ATP13A1, SCAMP2, BAZ2A, BCL2L13, WDR31, GMEB1, SLTM, RACK1, KBTBD2, ZNF473, F2, NUP155, NAT14, VPS26B, IGF2R, NFYB, RND3, ZNF830, BSCL2,
ZNF547, NFKBIL1, RPL26L1, MICOS10, AMDHD2, DTWD2, COP1, ARL6, NEAT1, DRC4, LOC727710, CFAP52, LOC100133315, PSPH, USP15, MIR1915HG, CTDSP1, RSBN1L, ANP32E, FMNL3, H4C2, ABHD2, NECAB3, PIEZO1, OSTM1,
LTBP3, CCND1, STARD4, TMEM267, MSTO2P, RBIS, SNRNP200, RSL1D1, ZNF24, ZDHHC6, SCAMP1, POLR2A, CCDC34, ZNF697, CLUHP3, RASSF7, NDUFAF3, MTMR9, TCF7L2, LONP2, LOC648691, TRAPPC2, MARCHF6, ZNF304, FAM133B,
AREL1, MTNAP1, ZNF81, AP1B1, ZNF800, ATP5PD, ZGRF1, DNAAF8, SKA1, METTL25, KIF18B, HS1BP3, ENTREP3, PPP1R35, C1orf174, CDC27, THAP6, ZNF671, STEAP1, DET1, MIR497, SPCS2, S100A13, LSM6, MINDY3,
EPDR1, MED21, RNF113A, MCM3AP, KIF4A, WDR47, CCNL2, PURB, USP24, STX16-NPEPL1, CCNC, EXOSC9, E4F1, PRSS27, ZNF557, PRKD2, TUBD1, OXLD1, MIF, VPS28, STX3, TWF1, SDHAF2, EIPR1, LOC648987,
STAT3, ATAD2, KCTD3, APOLD1, ASAH1, ZSCAN21, VTRNA1-2, RHNO1, IKBIP, SNORD87, SMPD2, WDR13, TMED3, DPY19L4, NCBP3, INO80D, KIAA0319L, SFSWAP, ARSD, RPP25L, ZNRD2, ZBTB47, GDF9, MEGF8, MED4,
MLX, RBM27, S100A6, EP400, PSMA5, TEDC1, TRIP10, SRSF5, RNF38, ZC3HAV1L, EAF2, RBM14-RBM4, MYBL1, PSMD14, GTF3C1, TAOK3, MTFR1L, PGP, OSBPL2, DMXL2, SPEF2, PSME3, C5orf15, HEBP2, NTAQ1,
ARPC5L, CMC2, HMBS, GOLGA3, ITSN2, RPL21P28, CCDC174, BIVM, ZNF772, MRE11, NBN, HSBP1, SERINC3, USP9X, ELAVL3, MIMS1, ETAA1, SIN3A, OPA3, PPIL2, FUBP1, PRPF18, SNORD45A, ZNF451, TADA3,
MYO1E, NCOA6, TAF15, ZER1, ELOA, ZNF480, OARD1, AURKA, ZNF678, EIF4E2, ZNF25, PPIF, PCCA, ZUP1, DYNC1LI1, B3GALNT2, TBC1D12, ZC3H12C, PYGB, RPS10-NUDT3, PDZD8, TMEM105, ING3, PDRG1, CDK1,
POLR3G, HAS3, S100A2, PVR, KDM3B, XRCC5, NME3, ZNF30, GALK2, DRAM2, PARP3, PNP, RPL12, TMEM41A, RAP2B, PHLDA1, RNU4ATAC, RRM2, PAK2, LOC100130950, SHLD1, GIT2, RFNG, LOC286190, RAB4B-EGLN2,
PWP1, CHRAC1, LOC100272217, RSPH3, LNX2, CPNE1, PHPT1, TTC16, PFN2, CCDC102B, COQ8A, PDS5A, SMARCAL1, LMBR1, ZNF26, ANKS3, PTPRH, STX5, FSAF1, PSMA2, NDUFB10, TBX3, GLTPD2, SIRT1, FBXL19-AS1,
ARHGAP11A, IDH3A, PDE4A, TMEM94, DEPTOR, FAM168A, RNF216, ZNF680, CAPZB, SCFD2, RABGGTA, MRPS22, TMEM102, ERVK13-1, AP3S1, SLC37A3, COX4I1, MIR23AHG, VPS33B, UPK2, DPF2, MIR3661, CIAO2B, GOSR2, MRPL40

Set: ELF1_A549_hg19_2
